17-alpha-Estradiol-3-glucuronide
Homo sapiens, Harmonizome dataset HMDB Metabolites of Enzymes

Link: http://www.hmdb.ca/metabolites/HMDB10322
Set type: metabolite
Association: protein-metabolite associations by manual literature curation
Measurement: association by literature curation

Genes (18):
- GUSB (glucuronidase beta)
- UGT1A1 (UDP glucuronosyltransferase family 1 member A1)
- UGT1A10 (UDP glucuronosyltransferase family 1 member A10)
- UGT1A3 (UDP glucuronosyltransferase family 1 member A3)
- UGT1A4 (UDP glucuronosyltransferase family 1 member A4)
- UGT1A5 (UDP glucuronosyltransferase family 1 member A5)
- UGT1A6 (UDP glucuronosyltransferase family 1 member A6)
- UGT1A7 (UDP glucuronosyltransferase family 1 member A7)
- UGT1A8 (UDP glucuronosyltransferase family 1 member A8)
- UGT1A9 (UDP glucuronosyltransferase family 1 member A9)
- UGT2A1 (UDP glucuronosyltransferase family 2 member A1 complex locus)
- UGT2A3 (UDP glucuronosyltransferase family 2 member A3)
- UGT2B11 (UDP glucuronosyltransferase family 2 member B11)
- UGT2B15 (UDP glucuronosyltransferase family 2 member B15)
- UGT2B17 (UDP glucuronosyltransferase family 2 member B17)
- UGT2B28 (UDP glucuronosyltransferase family 2 member B28)
- UGT2B4 (UDP glucuronosyltransferase family 2 member B4)
- UGT2B7 (UDP glucuronosyltransferase family 2 member B7)
